Organism: Homo sapiens
Source: ChEA3 tissue library, all tissues
Content: genes co-expressed with the factor in samples of this tissue

Co-expressed genes (300):
FCGR2A, CTC1, CDC5L, SCAND3, NDUFS7, TMEM107, ZNF75A, RABGGTB, ADCY9, DPP9, SNHG32, NOP56, UBAP2, WDR31, TAF1D, S1PR3, WDR74, HINT3, CCNL1, AC004386.4, CSKMT, GNL3, C12orf57, C19orf48P, AC067940.1,
SIAE, CCAR1, ARGFXP1, RP11-701H24.9, BLTP3A, DDX39B, EIF4A2, SETP5, MTRNR2L3, DACT3, RAB12, DBP, KLLN, CHST5, RBMX, PLAG1, ATP5MC3, KCNMB4, MYO10, RP11-354K4.1, SHF, DNAJB5P1, H4C2, RP11-38O23.4, ADRB1,
PPP1R26P4, PAQR5, BTN3A2, RNF150, WBP1, ZNF414, GNPTAB, MTHFD2P1, H4C16, SULT1A1, EIF4A1, SLC25A48, ZNF638, BRAT1, ACTRT3, KLF15, FSD2, RPL23A, H4C5, H4C1, KLF17P1, SLC38A6, KCNJ2, MAPK9, SPPL2B,
MAGED4, RTL1, POLR3A, GGA1, EMX2, PLEKHA3, ZNF688, U91328.2, EEF1A1P6, USF1, GPR35, RPSAP48, NPHP3-ACAD11, RPS3AP46, CDKL1, RPS2P45, RP11-175P19.2, MICA, ZNF578, TNFSF13B, GBP1P1, SCUBE1, PRAC2, TTI2, NOP58,
FBXL9P, ALG14, DCUN1D3, SFI1, H2BC3, PGBD4, FGF8, GPR85, GTF2IRD2, UST, ENKD1, GCM1, VDAC1P8, SENP2, ZNF66, BROX, RP11-154D6.2, PHB2, GFOD1, ABC7-42418200C9.1, BPNT1, COG8, MAVS, PDGFA, H2BC15,
H2AC19, RPL3, RNF103-CHMP3, RP11-113I24.1, RPGRIP1, HMGN1P14, RANBP1, MARVELD2, PFAS, H2AC8, PLCD4, LRRC37A, ARGFX, SAMD13, SLC2A3P1, AACS, H3C1, MORC2, AC008686.1, HS3ST1, RPS6KA6, H2AC12, H2AC11, SNX18P12, COA5,
DAW1, TMC5, RBM24, RNY4P13, PCDHGA1, UBAP2L, RP11-350G24.2, PTGIR, IFNL3P1, FAM3A, UBTFL9, ZNF354B, CPEB1, RP11-468E2.6, CRELD2, SLC31A2, YY1AP1, RP11-345J4.3, KCNJ3, C3orf62, H3C6, TRIM72, RP11-140L24.4, SHANK1, MAPKBP1,
PNKDP1, FGF18, SERPINB10, SLITRK5, H2AC4, TRMT44, FKRP, PTCH2, PRAMEF12, RBM14-RBM4, NABP1, COX7C, SLC4A8, TNFRSF10D, PMS2P2, RP11-43P5.1, HSPB9, SACK1A, NOVA2, RP5-928E24.4, AVPR2, AC069368.3, CASTOR2, RPL7L1, ALYREF,
H2BC7, ZNF546, ZMYM2, WDR72, ING1, H3C12, XYLT2, ZFR2, RPL17, USP27X, LRFN3, H3C3, WNT3, IRF2BPL, SLC24A4, AL135787.1, H2AC21, SHOX, HNRNPA1P54, FKBP9P1, RP11-1259L22.2, MTCO1P22, RGS16, SNHG33, IBA57,
LRRC37A11P, TIMM50, H4C15, H2AC17, CADM1, ATAD3C, TSPAN10, RP11-93O17.2, CNNM2, H3C11, H2BC11, SYCP3, PPIAL4G, RP11-152F13.10, GPATCH2, DNAJB12, KRT8P24, KRT8P11, FEM1A, RHOQP3, RP11-252A24.2, RP1-34L19.1, RNASEH2B, MARCKSL1P2, CSF2RA,
ADAMTSL5, OAZ3, IL1RAPL1, SYT12, MLLT3, RPL32, PCDHGA3, EFR3B, ZNF557, RP5-972B16.2, AHDC1, RPL7A, CCL1, DNASE1, CTD-2062F14.2, RP11-462H3.2, ATP7A, POU2F3, RP1-34B20.21, LIMS4, KLHL30, SAMD12, RP11-428P16.2, ARIH1, PCDHB1,
PDGFRL, PGPEP1, FMR1, MON1B, SLC60A2P1, H2BC10, KBTBD7, TEDDM1, H4C8, NEDD9, ZNF774, CLEC18A, AICDA, FAM184B, BLCAP, UBE2MP1, KRTAP5-4, ABL2, RHD, H2BC14, CTD-2207O23.12, KRT8P9, H2BC4, PLEKHJ1, LAMA2

Transcription factor: HES7 (hes family bHLH transcription factor 7)
